Transcription factor: HSF2 (heat shock transcription factor 2)
Species: Homo sapiens
Database: TFLink, small-scale evidence

Targets (7):
- FOS (Fos proto-oncogene, AP-1 transcription factor subunit): inferred by curator [TRRUST]; PMID 29087512, 17915561
- HIF1A (hypoxia inducible factor 1 subunit alpha): inferred by curator [TRRUST]; PMID 29087512, 21258402
- HSPA4 (heat shock protein family A (Hsp70) member 4): DNase I footprinting, chromatin immunoprecipitation assay, inferred by curator [GTRD, HTRI, TRRUST]; PMID 12813038, 1508207, 27924024, 8114740, 29087512, 22900683
- MAP2K4 (mitogen-activated protein kinase kinase 4): inferred by curator [TRRUST]; PMID 29087512, 11557063
- MAPK8 (mitogen-activated protein kinase 8): inferred by curator [TRRUST]; PMID 29087512, 11557063
- TNFSF11 (TNF superfamily member 11): inferred by curator [TRRUST]; PMID 15731115, 29087512
- TXN (thioredoxin): inferred by curator [TRRUST]; PMID 9374530, 29087512
